Organism: Mus musculus
Source: miEAA, miRTarBase mature

microRNAs (6):
- mmu-miR-329-3p
- mmu-miR-3110-5p
- mmu-miR-1927
- mmu-miR-362-5p
- mmu-miR-362-3p
- mmu-miR-5125

microRNA set: Kcnj5
